# ear epithelium

Organism: Mus musculus
Source: Alliance of Genome Resources curated wild-type expression
Aspect: anatomical structure
Further genes annotated only to more specific terms: 444

Genes expressed here (5):
- Tlx1 (T cell leukemia, homeobox 1): (TS17, RNA in situ); (TS22, RNA in situ)
- Meis2 (Meis homeobox 2): (TS21, RNA in situ) PMID:9337137
- Ptprg (protein tyrosine phosphatase receptor type G): (TS22, knock-in reporter) PMID:16782895
- Notch1 (notch 1): (TS22, immunohistochemistry) PMID:17685488
- Krt8 (keratin 8): (TS23, RNA in situ) PMID:21267068

Identifier: EMAPA:32800
Parent terms: is a sensory organ epithelium; part of ear
Child terms with annotated genes: inner ear epithelium (436); middle ear epithelium (12); outer ear epithelium (7)
